Organism: Homo sapiens
Source: Harmonizome dataset HMDB Metabolites of Enzymes
Set type: metabolite
Association: protein-metabolite associations by manual literature curation
Measurement: association by literature curation

Genes (34):
- PLB1 (phospholipase B1)
- CPT1B (carnitine palmitoyltransferase 1B)
- PNPLA4 (patatin like domain 4, phospholipase and triacylglycerol lipase)
- DGAT1 (diacylglycerol O-acyltransferase 1)
- MTTP (microsomal triglyceride transfer protein)
- LIPG (lipase G, endothelial type)
- LIPA (lipase A, lysosomal acid type)
- CPT2 (carnitine palmitoyltransferase 2)
- CPT1A (carnitine palmitoyltransferase 1A)
- APOE (apolipoprotein E)
- MOGAT3 (monoacylglycerol O-acyltransferase 3)
- MGLL (monoglyceride lipase)
- DGAT2 (diacylglycerol O-acyltransferase 2)
- APOA5 (apolipoprotein A5)
- PNLIP (pancreatic lipase)
- MOGAT2 (monoacylglycerol O-acyltransferase 2)
- PNLIPRP2 (pancreatic lipase related protein 2 (gene/pseudogene))
- LPL (lipoprotein lipase)
- APOB (apolipoprotein B)
- SLC27A1 (solute carrier family 27 member 1)
- LIPF (lipase F, gastric type)
- CETP (cholesteryl ester transfer protein)
- APOC3 (apolipoprotein C3)
- APOA1 (apolipoprotein A1)
- CD36 (CD36 molecule (CD36 blood group))
- LIPE (lipase E, hormone sensitive type)
- APOA4 (apolipoprotein A4)
- PNPLA3 (patatin like domain 3, 1-acylglycerol-3-phosphate O-acyltransferase)
- PNLIPRP1 (pancreatic lipase related protein 1)
- LIPC (lipase C, hepatic type)
- P4HB (prolyl 4-hydroxylase subunit beta)
- MOGAT1 (monoacylglycerol O-acyltransferase 1)
- CES1 (carboxylesterase 1)
- CEL (carboxyl ester lipase)

Set: TG(15:0/20:2n6/20:1(11Z))
Link: http://www.hmdb.ca/metabolites/HMDB43463
